Organism: Homo sapiens
Source: ChEA3 tissue library, osteoblast
Content: genes co-expressed with the factor in samples of this tissue

Co-expressed genes (300):
TNKS2, TRAPPC8, PIKFYVE, USP38, MAN1A2, RANBP2, ZYG11B, UBR2, ATAD2B, SKIC3, PIK3C2A, SETX, NF1, MED13, ARHGEF12, HECTD1, TRAPPC11, NUFIP2, RNF180, USP34, IDE, ANKRD50, WDR7, FRS2, ATG2B,
GSK3B, KIDINS220, DICER1, USP9X, DDI2, ANKIB1, TAOK1, PHF20L1, LNPEP, VPS13B, ZNF623, ATR, RBM12B, SMG1, USP24, CMTR2, BRD10, PTAR1, TPP2, SCAF11, CUL5, DOP1A, MIB1, RP11-113D6.10, SHPRH,
MTDH, ZRANB1, ZNF615, NCKAP1, VPS50, WASHC4, EFR3A, ZNF776, ZFYVE16, BTBD7, ZNF624, UBE4A, TRIM13, HYCC2, CSDE1, ITSN2, SNRK, ZBTB10, ASH1L, GNAQ, ZBTB41, PLEKHM3, MON2, DMXL1, LRRC37A16P,
VPS13D, KLHL9, ARMCX5, ZBTB33, ZNF322, EXOC8, UBR1, LPP, RALGAPA1, ZNF112, ZNF304, CAMSAP2, MFAP3, AFF4, INO80D, TBCEL, UBR3, TASOR2, KMT2C, SNX13, MIA3, ZC3H11A, PDZD8, ACAP2, DNAJB14,
ZNF491, LCA5, BLTP1, ZNF75D, ZNF398, GPATCH2L, ZNF221, PIK3R4, RAB3GAP2, TMCC1, TMTC3, ZNF800, ZNF570, RAB11FIP2, DNAJC13, SEC31A, PLEKHA8, ZNF613, MBNL1, DENND1B, LMBR1, NCOA2, ARFGEF2, ZNF566, RHOBTB1,
PYGO1, ZNF573, ATF2, INPP4A, PDS5A, MICU3, SCYL2, ZNF148, ZNF879, TET2, GAPVD1, ZMYM4, CDH11, MPDZ, CCSER2, ZBTB11, CDC42BPA, FBXO30, ANKRD13C, FER, ZNF510, HMBOX1, SGMS1, MIER1, HERC1,
ZNF417, ZNF12, XRN1, ATMIN, BPTF, WDFY3, ZNF354C, DOCK1, NAA30, DNAJC3, AP4E1, ZNF136, MORC3, MKLN1, ZNF708, RALGAPB, XPR1, TXNDC16, FAT4, DPP8, SLC30A7, CAPN7, EEA1, PARG, MSANTD4,
BNIP2, TRIP12, MYO1E, SRPK2, SETD7, ZZZ3, RIMOC1, SLC71A1, SEL1L, CLTC, ANKRD17, USP45, SYDE2, MED13L, STAM2, OSBPL8, ALS2, BMPR1A, MID2, UBR5, RBM41, NSD1, FHIP2A, ARFGEF1, AC013264.1,
ELK4, ARHGAP12, CPLANE1, ZBTB37, USP47, RNF217, TBC1D12, MGA, BRAF, CFAP97, DMXL2, SLC25A46, SPOPL, DYM, SMAD4, JMJD1C, POFUT3, DAAM1, B3GALNT2, ZNF780B, EPC2, RPS6KC1, DDX6, HYCC1, SLC30A4,
LRP6, COP1, ZNF234, ZBED6, NOTCH2, SPG11, VWA8, ZKSCAN8, JMY, SIKE1, AHR, ZNF548, RAB30, DCAF17, BIRC6, DGKH, SGMS2, ZNF614, STAG1, SOS2, RNF19A, LINS1, MED23, FBXO3, PPIP5K2,
AKAP9, TDRD3, ASB7, ZNF17, MACF1, DHX29, ZFP30, KDM5A, BBX, TRPM7, RELCH, ERCC6L2, SEPTIN11, LATS1, STRN, CLASP2, DENND4C, DPY19L3, SERAC1, RB1CC1, SLC12A2, PRR14L, ZNF638, PANK3, PIK3CA,
ZXDB, ZSCAN31, VCAN, ARHGAP42, BBS9, TRAF6, CSPP1, SMARCAD1, SETD2, PFKFB2, CAND1, ZNF594, KIF27, LPGAT1, THADA, ZXDA, ZNF436, TRAPPC10, ZNF236, ACSL3, CHD9, RAB3GAP1, ZHX1, FBXW11, STX17

Transcription factor: ZNF81 (zinc finger protein 81)
